Organism: Homo sapiens
Source: Harmonizome dataset PFOCR Pathway Figure Associations 2024
Set type: pathway
Association: protein-pathway associations extracted from figures in published literature
Measurement: association by literature curation

Genes (7):
BCR EDAR IRAK1 IRAK4 MYD88 TLR3 TRAF6

Set: PMC3131061__F1
TIR and NFKB signaling pathways (Pathway Figure Optical Character Recognition, )
Study: PMC3131061
Link: https://pfocr.wikipathways.org/figures/PMC3131061__F1.html
